Organism: Dictyostelium discoideum
Source: Gene Ontology annotations
Aspect: cellular component
Evidence codes: IBA biological aspect of ancestor; IEA electronic annotation

Genes annotated directly (2):
- DDB_G0287771 (hypothetical protein): part of, IBA
- gcvT: part of, IEA

Genes annotated directly: part of, IEA; IBA (5):
gcvH1, gcvH2, gcvH3, gcvH4, gcvH5

GO term: glycine cleavage complex
A protein complex that catalyzes the reversible oxidation of glycine. In E. coli, it has four components: dihydrolipoamide dehydrogenase, glycine dehydrogenase (decarboxylating), lipoyl-GcvH-protein and aminomethyltransferase, also known as L, P, H, and T.
Identifier: GO:0005960
Synonyms: glycine cleavage system; glycine decarboxylase complex; glycine dehydrogenase (decarboxylating) complex; glycine synthase complex
Parent terms: is a oxidoreductase complex; is a transferase complex
